# Cdc42 protein signal transduction

Organism: Homo sapiens
Source: Harmonizome dataset GO Biological Process Annotations 2023
Set type: biological process
Association: gene-biological process associations from curated gene annotations
Measurement: association by literature curation

A series of molecular signals within the cell that are mediated by the Cdc42 protein switching to a GTP-bound active state. (Gene Ontology, GO_0032488)

Genes (9):
- RHOBTB2 (Rho related BTB domain containing 2)
- RHOJ (ras homolog family member J)
- NTN1 (netrin 1)
- CDC42 (cell division cycle 42)
- WAS (WASP actin nucleation promoting factor)
- RHOU (ras homolog family member U)
- RHOV (ras homolog family member V)
- SHTN1 (shootin 1)
- RHOBTB1 (Rho related BTB domain containing 1)

Link: http://amigo.geneontology.org/amigo/term/GO_0032488
